HSCB (Homo sapiens): relations recorded in curated interaction databases (part 1 of 2)

HSCB interacts with AAAS (IntAct/BioGRID) [PMID 28380382]; AAR2 (IntAct/BioGRID) [PMID 28380382]; AARS2 (IntAct/BioGRID) [PMID 28380382]; AASDHPPT (IntAct/BioGRID) [PMID 28380382]; AASS (IntAct/BioGRID) [PMID 28380382]; ABCB10 (IntAct/BioGRID) [PMID 28380382]; ABCB7 (IntAct/BioGRID) [PMID 28380382]; ABCE1 (IntAct/BioGRID) [PMID 28380382]; ABCF2 (IntAct/BioGRID) [PMID 28380382]; ABHD10 (IntAct/BioGRID) [PMID 28380382]; ABHD12 (IntAct/BioGRID) [PMID 28380382]; ACAA2 (IntAct/BioGRID) [PMID 28380382]; ACAD9 (IntAct/BioGRID) [PMID 28380382, 33957083]; ACADSB (IntAct/BioGRID) [PMID 28380382, 33957083]; ACBD3 (IntAct) [PMID 24606901]; ACO2 (IntAct/BioGRID) [PMID 28380382]; ACOT1 (IntAct/BioGRID) [PMID 28380382, 33957083]; ACOT8 (IntAct/BioGRID) [PMID 28380382]; ACOT9 (IntAct/BioGRID) [PMID 28380382]; ACOX1 (IntAct/BioGRID) [PMID 28380382]; ACSF3 (IntAct/BioGRID) [PMID 28380382]; ADPGK (IntAct/BioGRID) [PMID 28380382]; AFG2B (IntAct/BioGRID) [PMID 28380382]; AFG3L2 (BioGRID) [PMID 33957083]; AGAP1 (IntAct/BioGRID) [PMID 28380382].
HSCB interacts with AGAP3 (IntAct/BioGRID) [PMID 28380382]; AGPAT5 (IntAct/BioGRID) [PMID 28380382]; AGPS (IntAct/BioGRID) [PMID 28380382]; AGTRAP (IntAct/BioGRID) [PMID 25416956, 31515488]; AHCY (IntAct/BioGRID) [PMID 24606901, 28380382]; AK4 (BioGRID) [PMID 33957083]; AKAP11 (IntAct/BioGRID) [PMID 28380382]; AKAP8 (IntAct/BioGRID) [PMID 28380382]; AKAP8L (IntAct/BioGRID) [PMID 28380382]; AKR7A2 (IntAct/BioGRID) [PMID 28380382]; ALAS1 (IntAct/BioGRID) [PMID 28380382, 33957083]; ALDH1L1 (IntAct/BioGRID) [PMID 28380382]; ALDH1L2 (IntAct/BioGRID) [PMID 28380382]; ALDH2 (IntAct/BioGRID) [PMID 28380382, 33957083]; ALDH3A1 (IntAct/BioGRID) [PMID 28380382]; ALDH3A2 (IntAct/BioGRID) [PMID 28380382]; ALDH5A1 (IntAct/BioGRID) [PMID 28380382]; ALG1 (IntAct/BioGRID) [PMID 28380382]; ALG3 (IntAct/BioGRID) [PMID 28380382]; ALKBH5 (IntAct/BioGRID) [PMID 28380382]; ANAPC10 (IntAct) [PMID 24606901]; ANGEL1 (IntAct/BioGRID) [PMID 28380382]; ANP32E (IntAct/BioGRID) [PMID 28380382]; AP2A1 (IntAct/BioGRID) [PMID 28380382]; AP4S1 (IntAct/BioGRID) [PMID 28380382].
HSCB interacts with APP (IntAct/BioGRID) [PMID 28380382]; APRT (IntAct/BioGRID) [PMID 28380382]; ARG2 (IntAct/BioGRID) [PMID 28380382]; ARHGAP17 (IntAct/BioGRID) [PMID 28380382]; ARHGAP21 (IntAct/BioGRID) [PMID 28380382]; ARHGEF1 (IntAct/BioGRID) [PMID 28380382]; ARID5B (IntAct/BioGRID) [PMID 28380382]; ARL1 (IntAct/BioGRID) [PMID 28380382]; ARL10 (IntAct/BioGRID) [PMID 28380382]; ARL2 (BioGRID) [PMID 33957083]; ARMCX3 (IntAct/BioGRID) [PMID 28380382]; ARSA (IntAct/BioGRID) [PMID 28380382]; ASB7 (IntAct) [PMID 24606901]; ASCC2 (IntAct/BioGRID) [PMID 28380382]; ASPH (IntAct/BioGRID) [PMID 28380382]; ATAD3A (BioGRID) [PMID 33957083]; ATAD5 (IntAct) [PMID 24606901]; ATG9A (IntAct/BioGRID) [PMID 28380382]; ATL2 (IntAct/BioGRID) [PMID 28380382]; ATP1B3 (IntAct) [PMID 24606901]; ATP5F1B (BioGRID) [PMID 33957083]; ATP5PD (BioGRID) [PMID 33957083]; ATP5PF (BioGRID) [PMID 33957083]; ATPAF1 (BioGRID) [PMID 33957083]; ATRIP (IntAct/BioGRID) [PMID 28380382].
HSCB interacts with ATXN10 (IntAct/BioGRID) [PMID 28380382]; AUP1 (IntAct/BioGRID) [PMID 28380382]; BAG5 (IntAct/BioGRID) [PMID 28380382]; BAX (IntAct/BioGRID) [PMID 28380382]; BBS1 (IntAct/BioGRID) [PMID 18000879]; BBS2 (IntAct/BioGRID) [PMID 18000879]; BBS4 (IntAct/BioGRID) [PMID 18000879]; BCKDHB (IntAct/BioGRID) [PMID 28380382]; BCR (IntAct/BioGRID) [PMID 28380382]; BCS1L (IntAct/BioGRID) [PMID 28380382, 33957083]; BIRC6 (IntAct/BioGRID) [PMID 28380382]; BLVRA (IntAct/BioGRID) [PMID 28380382]; BMPR2 (IntAct) [PMID 24606901]; BRI3BP (IntAct/BioGRID) [PMID 28380382]; BTF3 (IntAct/BioGRID) [PMID 28380382]; BZW1 (IntAct/BioGRID) [PMID 28380382]; BZW2 (IntAct/BioGRID) [PMID 28380382]; C1QBP (BioGRID) [PMID 33957083]; CAD (IntAct/BioGRID) [PMID 28380382]; CARS2 (BioGRID) [PMID 33957083]; CBR4 (IntAct/BioGRID) [PMID 28380382]; CCNA2 (IntAct) [PMID 24606901]; CCND2 (IntAct/BioGRID) [PMID 28380382]; CD164 (IntAct) [PMID 24606901]; CDC123 (IntAct/BioGRID) [PMID 28380382].
HSCB interacts with CDIPT (IntAct/BioGRID) [PMID 28380382]; CDK5 (IntAct/BioGRID) [PMID 28380382]; CDK5RAP1 (BioGRID) [PMID 33957083]; CDK5RAP3 (IntAct/BioGRID) [PMID 28380382]; CDKAL1 (IntAct/BioGRID) [PMID 28380382]; CDS2 (IntAct/BioGRID) [PMID 28380382]; CELSR1 (IntAct/BioGRID) [PMID 28380382]; CHCHD4 (IntAct/BioGRID) [PMID 28380382]; CIAO2B (IntAct/BioGRID) [PMID 28380382]; CISD1 (IntAct/BioGRID) [PMID 28380382]; CKMT1A (IntAct/BioGRID) [PMID 28380382]; CKMT1B (IntAct/BioGRID) [PMID 28380382]; CKMT2 (IntAct/BioGRID) [PMID 28380382]; CLASP1 (IntAct/BioGRID) [PMID 28380382]; CLGN (IntAct/BioGRID) [PMID 28380382]; CLMN (IntAct/BioGRID) [PMID 28380382]; CLN6 (IntAct/BioGRID) [PMID 28380382]; CLPP (BioGRID) [PMID 33957083]; CLPTM1 (IntAct/BioGRID) [PMID 28380382]; CLPTM1L (IntAct/BioGRID) [PMID 28380382]; CLPX (BioGRID) [PMID 33957083]; CLUH (IntAct/BioGRID) [PMID 28380382, 33957083]; CMPK1 (IntAct/BioGRID) [PMID 28380382]; CNNM3 (IntAct/BioGRID) [PMID 28380382]; CNNM4 (IntAct/BioGRID) [PMID 28380382].
HSCB interacts with CNOT2 (IntAct/BioGRID) [PMID 28380382]; CNOT9 (IntAct/BioGRID) [PMID 28380382]; COL18A1 (IntAct/BioGRID) [PMID 28380382]; COL4A2 (IntAct/BioGRID) [PMID 28380382]; COPS5 (IntAct) [PMID 24606901]; COQ5 (BioGRID) [PMID 33957083]; COQ8B (IntAct/BioGRID) [PMID 28380382]; COX11 (IntAct/BioGRID) [PMID 28380382]; COX15 (IntAct/BioGRID) [PMID 28380382]; COX4I1 (BioGRID) [PMID 33957083]; COX5A (BioGRID) [PMID 33957083]; COX7A2 (IntAct/BioGRID) [PMID 28380382]; COX7A2L (IntAct/BioGRID) [PMID 28380382]; COX7B (IntAct/BioGRID) [PMID 28380382]; CPD (IntAct/BioGRID) [PMID 28380382]; CPNE3 (IntAct/BioGRID) [PMID 28380382]; CPSF1 (IntAct/BioGRID) [PMID 28380382]; CPSF2 (IntAct/BioGRID) [PMID 28380382]; CPSF3 (IntAct/BioGRID) [PMID 28380382]; CPT2 (IntAct/BioGRID) [PMID 28380382]; CPVL (IntAct/BioGRID) [PMID 28380382]; CRTAP (IntAct/BioGRID) [PMID 28380382]; CRYZL1 (IntAct) [PMID 24606901]; CSK (IntAct/BioGRID) [PMID 28380382]; CSNK1A1L (IntAct/BioGRID) [PMID 28380382].
HSCB interacts with CTNNAL1 (IntAct) [PMID 24606901]; CTNND1 (IntAct/BioGRID) [PMID 28380382]; CUL5 (IntAct) [PMID 24606901]; CYB5B (IntAct/BioGRID) [PMID 28380382]; CYB5R1 (IntAct/BioGRID) [PMID 28380382]; CYB5R3 (IntAct/BioGRID) [PMID 28380382]; CYC1 (IntAct/BioGRID) [PMID 28380382]; CYLD (IntAct/BioGRID) [PMID 28380382]; CYP51A1 (IntAct/BioGRID) [PMID 28380382]; DAD1 (IntAct/BioGRID) [PMID 28380382]; DAP3 (BioGRID) [PMID 33957083]; DARS2 (IntAct/BioGRID) [PMID 28380382]; DCAF1 (IntAct/BioGRID) [PMID 28380382]; DCAF6 (IntAct) [PMID 24606901]; DCAF7 (IntAct) [PMID 24606901]; DCAKD (IntAct/BioGRID) [PMID 28380382]; DCTN2 (BioGRID) [PMID 33957083]; DCTPP1 (IntAct/BioGRID) [PMID 28380382]; DCUN1D5 (IntAct/BioGRID) [PMID 28380382]; DCXR (IntAct/BioGRID) [PMID 28380382]; DDRGK1 (IntAct/BioGRID) [PMID 28380382]; DDX1 (IntAct) [PMID 28380382]; DDX17 (IntAct/BioGRID) [PMID 28380382]; DDX18 (IntAct/BioGRID) [PMID 28380382]; DDX19A (IntAct/BioGRID) [PMID 28380382].
HSCB interacts with DDX20 (IntAct/BioGRID) [PMID 28380382]; DDX21 (IntAct/BioGRID) [PMID 28380382]; DDX24 (IntAct/BioGRID) [PMID 28380382]; DDX28 (IntAct/BioGRID) [PMID 28380382]; DDX39A (IntAct/BioGRID) [PMID 28380382]; DDX39B (IntAct/BioGRID) [PMID 28380382]; DDX3X (IntAct/BioGRID) [PMID 28380382]; DDX3Y (IntAct/BioGRID) [PMID 28380382]; DDX41 (IntAct/BioGRID) [PMID 28380382]; DDX47 (IntAct/BioGRID) [PMID 28380382]; DDX5 (IntAct/BioGRID) [PMID 28380382]; DENND4A (IntAct/BioGRID) [PMID 28380382]; DENND4C (IntAct/BioGRID) [PMID 28380382]; DERL2 (IntAct/BioGRID) [PMID 28380382]; DHFR (IntAct/BioGRID) [PMID 28380382]; DHRS7B (IntAct/BioGRID) [PMID 28380382]; DHX30 (BioGRID) [PMID 33957083]; DICER1 (IntAct/BioGRID) [PMID 28380382]; DIS3 (IntAct/BioGRID) [PMID 28380382]; DLAT (BioGRID) [PMID 33957083]; DLG3 (IntAct/BioGRID) [PMID 28380382]; DLST (BioGRID) [PMID 33957083]; DNAJA2 (IntAct/BioGRID) [PMID 24606901, 28380382]; DNMT1 (BioGRID) [PMID 33957083]; DOCK4 (IntAct/BioGRID) [PMID 28380382].
HSCB interacts with DOLK (IntAct/BioGRID) [PMID 28380382]; DPY19L1 (IntAct/BioGRID) [PMID 28380382]; DRG2 (IntAct/BioGRID) [PMID 28380382]; DUSP3 (IntAct/BioGRID) [PMID 28380382]; DUSP9 (IntAct/BioGRID) [PMID 28380382]; DYNC1H1 (IntAct/BioGRID) [PMID 28380382]; DYNC1LI2 (IntAct/BioGRID) [PMID 28380382]; DYNLT1 (IntAct/BioGRID) [PMID 28380382]; EARS2 (IntAct/BioGRID) [PMID 28380382, 33957083]; EBP (IntAct/BioGRID) [PMID 28380382]; ECD (IntAct/BioGRID) [PMID 28380382]; ECH1 (BioGRID) [PMID 33957083]; ECHDC1 (IntAct/BioGRID) [PMID 28380382]; ECHS1 (BioGRID) [PMID 33957083]; ECI1 (IntAct/BioGRID) [PMID 28380382]; ECI2 (IntAct/BioGRID) [PMID 28380382]; ECSIT (IntAct/BioGRID) [PMID 28380382, 33957083]; EFNA1 (IntAct) [PMID 24606901]; EI24 (IntAct/BioGRID) [PMID 28380382]; ELAC2 (IntAct/BioGRID) [PMID 28380382, 33957083]; EMC1 (IntAct/BioGRID) [PMID 28380382]; EMC2 (IntAct/BioGRID) [PMID 28380382]; EMC8 (IntAct/BioGRID) [PMID 28380382]; EPB41L5 (IntAct/BioGRID) [PMID 28380382]; EPHA8 (IntAct/BioGRID) [PMID 28380382].
HSCB interacts with EPRS1 (IntAct/BioGRID) [PMID 24606901, 28380382]; ERAL1 (BioGRID) [PMID 33957083]; ERBIN (IntAct/BioGRID) [PMID 28380382]; ERCC2 (IntAct/BioGRID) [PMID 28380382]; ERCC6L (IntAct/BioGRID) [PMID 28380382]; ERGIC2 (IntAct/BioGRID) [PMID 28380382]; ERP44 (IntAct/BioGRID) [PMID 28380382]; ESYT2 (IntAct/BioGRID) [PMID 28380382]; ETFA (IntAct/BioGRID) [PMID 24606901, 28380382, 33957083]; ETFB (IntAct/BioGRID) [PMID 28380382, 33957083]; FAF2 (IntAct/BioGRID) [PMID 28380382]; FAHD1 (IntAct/BioGRID) [PMID 28380382]; FARP2 (IntAct/BioGRID) [PMID 28380382]; FARS2 (IntAct/BioGRID) [PMID 28380382]; FASTKD2 (IntAct/BioGRID) [PMID 28380382, 33957083]; FASTKD5 (BioGRID) [PMID 33957083]; FBXO3 (IntAct/BioGRID) [PMID 28380382]; FDX1 (IntAct/BioGRID) [PMID 28380382]; FDXR (IntAct/BioGRID) [PMID 28380382]; FECH (IntAct/BioGRID) [PMID 28380382]; FHOD1 (IntAct/BioGRID) [PMID 28380382]; FIS1 (IntAct/BioGRID) [PMID 28380382]; FLAD1 (IntAct/BioGRID) [PMID 28380382]; FN3KRP (IntAct/BioGRID) [PMID 28380382]; FNBP4 (IntAct) [PMID 24606901].
HSCB interacts with FNDC3A (IntAct/BioGRID) [PMID 28380382]; FOXRED2 (IntAct/BioGRID) [PMID 28380382]; FPGS (IntAct/BioGRID) [PMID 28380382]; FTSJ1 (IntAct/BioGRID) [PMID 28380382]; FUCA2 (IntAct/BioGRID) [PMID 28380382]; FYTTD1 (IntAct) [PMID 24606901]; G6PD (IntAct/BioGRID) [PMID 28380382]; GADD45GIP1 (IntAct/BioGRID) [PMID 28380382]; GAK (IntAct/BioGRID) [PMID 28380382]; GALK1 (IntAct/BioGRID) [PMID 28380382]; GATB (BioGRID) [PMID 33957083]; GATC (IntAct/BioGRID) [PMID 28380382, 33957083]; GBF1 (IntAct/BioGRID) [PMID 28380382]; GCAT (IntAct/BioGRID) [PMID 28380382]; GCDH (IntAct/BioGRID) [PMID 28380382]; GCLM (IntAct/BioGRID) [PMID 28380382]; GDAP1 (IntAct/BioGRID) [PMID 28380382]; GFER (IntAct/BioGRID) [PMID 28380382]; GFM2 (IntAct) [PMID 24606901]; GFPT1 (IntAct/BioGRID) [PMID 28380382]; GGCX (IntAct/BioGRID) [PMID 28380382]; GGH (IntAct/BioGRID) [PMID 28380382]; GK2 (IntAct/BioGRID) [PMID 28380382]; GLB1 (IntAct/BioGRID) [PMID 28380382]; GLDC (IntAct/BioGRID) [PMID 28380382].
HSCB interacts with GLG1 (IntAct/BioGRID) [PMID 28380382]; GLRX5 (IntAct/BioGRID) [PMID 24606901, 28380382]; GLS (IntAct/BioGRID) [PMID 28380382, 33957083]; GLUD1 (BioGRID) [PMID 33957083]; GNG12 (IntAct/BioGRID) [PMID 28380382]; GNPAT (IntAct/BioGRID) [PMID 28380382]; GNPDA2 (IntAct) [PMID 24606901]; GOLGA2 (IntAct/BioGRID) [PMID 28380382]; GPAT4 (IntAct/BioGRID) [PMID 28380382]; GPN3 (IntAct/BioGRID) [PMID 28380382]; GPX1 (IntAct/BioGRID) [PMID 28380382]; GPX4 (IntAct/BioGRID) [PMID 28380382]; GPX8 (IntAct/BioGRID) [PMID 28380382]; GRPEL1 (IntAct/BioGRID) [PMID 28380382, 33957083]; GRPEL2 (IntAct/BioGRID) [PMID 28380382]; GRSF1 (BioGRID) [PMID 33957083]; GSTK1 (IntAct/BioGRID) [PMID 28380382]; GTF2E2 (IntAct) [PMID 24606901]; GTF3C3 (IntAct/BioGRID) [PMID 28380382]; GUF1 (IntAct/BioGRID) [PMID 28380382]; GUSB (IntAct/BioGRID) [PMID 28380382]; HACD2 (IntAct/BioGRID) [PMID 28380382]; HADH (IntAct/BioGRID) [PMID 28380382]; HADHA (BioGRID) [PMID 33957083]; HARS2 (IntAct/BioGRID) [PMID 28380382].
HSCB interacts with HAT1 (IntAct/BioGRID) [PMID 28380382]; HAUS3 (IntAct/BioGRID) [PMID 28380382]; HAUS6 (IntAct/BioGRID) [PMID 28380382]; HAUS7 (IntAct/BioGRID) [PMID 28380382]; HAUS8 (IntAct/BioGRID) [PMID 28380382]; HDGFL2 (BioGRID) [PMID 33957083]; HDHD3 (IntAct/BioGRID) [PMID 28380382]; HEATR3 (IntAct/BioGRID) [PMID 28380382]; HELZ (IntAct) [PMID 24606901]; HIBADH (IntAct/BioGRID) [PMID 28380382]; HINT2 (BioGRID) [PMID 33957083]; HK2 (IntAct/BioGRID) [PMID 28380382]; HKDC1 (IntAct/BioGRID) [PMID 28380382]; HLA-A (IntAct/BioGRID) [PMID 28380382]; HM13 (IntAct/BioGRID) [PMID 28380382]; HMGB1P1 (IntAct) [PMID 28380382]; HMGCL (IntAct/BioGRID) [PMID 28380382]; HMOX2 (IntAct/BioGRID) [PMID 28380382]; HNRNPD (IntAct) [PMID 24606901]; HS2ST1 (IntAct/BioGRID) [PMID 28380382]; HSD17B10 (BioGRID) [PMID 33957083]; HSD17B11 (IntAct/BioGRID) [PMID 28380382]; HSD17B8 (IntAct/BioGRID) [PMID 28380382]; HSDL2 (IntAct/BioGRID) [PMID 28380382, 33957083]; HSPA14 (IntAct/BioGRID) [PMID 24606901, 28380382].
HSCB interacts with HSPA9 (IntAct/BioGRID) [PMID 24606901, 28380382]; HSPD1 (BioGRID) [PMID 33957083]; HTD2 (IntAct) [PMID 28380382]; IARS2 (IntAct/BioGRID) [PMID 28380382, 33957083]; IBA57 (IntAct/BioGRID) [PMID 28380382]; IDH2 (IntAct/BioGRID) [PMID 28380382]; IDH3A (IntAct/BioGRID) [PMID 28380382]; IDH3B (IntAct/BioGRID) [PMID 28380382]; IDI1 (IntAct/BioGRID) [PMID 28380382]; IGF2BP2 (IntAct) [PMID 24606901]; IGF2BP3 (IntAct) [PMID 24606901]; IGF2R (IntAct/BioGRID) [PMID 28380382]; ILVBL (IntAct/BioGRID) [PMID 28380382]; INPP5K (IntAct/BioGRID) [PMID 28380382]; IRAK1 (IntAct/BioGRID) [PMID 28380382]; IRX3 (IntAct) [PMID 24606901]; ISCA1 (IntAct/BioGRID) [PMID 28380382]; ISCU (IntAct/BioGRID) [PMID 24573684, 24606901, 28380382]; ISOC2 (IntAct/BioGRID) [PMID 28380382]; ITGB1 (IntAct/BioGRID) [PMID 28380382]; ITM2B (IntAct/BioGRID) [PMID 28380382]; IVD (IntAct/BioGRID) [PMID 28380382]; KDELR1 (IntAct/BioGRID) [PMID 28380382]; KDM1B (IntAct/BioGRID) [PMID 28380382]; KDM3B (IntAct/BioGRID) [PMID 28380382].
HSCB interacts with KGD4 (IntAct/BioGRID) [PMID 28380382, 33957083]; KIF1A (IntAct/BioGRID) [PMID 28380382]; KIFBP (IntAct/BioGRID) [PMID 28380382]; KLHL9 (IntAct) [PMID 24606901]; KRTCAP2 (IntAct/BioGRID) [PMID 28380382]; L2HGDH (IntAct/BioGRID) [PMID 28380382]; LACTB (IntAct/BioGRID) [PMID 28380382]; LAMP2 (IntAct/BioGRID) [PMID 28380382]; LANCL1 (IntAct/BioGRID) [PMID 28380382]; LARS2 (IntAct/BioGRID) [PMID 28380382]; LETM1 (BioGRID) [PMID 33957083]; LGMN (IntAct/BioGRID) [PMID 28380382]; LIN28B (IntAct/BioGRID) [PMID 28380382]; LLGL1 (IntAct/BioGRID) [PMID 28380382]; LMAN2 (IntAct/BioGRID) [PMID 28380382]; LMF2 (IntAct/BioGRID) [PMID 28380382]; LPCAT1 (IntAct/BioGRID) [PMID 28380382]; LPGAT1 (IntAct/BioGRID) [PMID 28380382]; LRP1 (IntAct/BioGRID) [PMID 28380382]; LRPAP1 (IntAct/BioGRID) [PMID 28380382]; LRPPRC (IntAct/BioGRID) [PMID 28380382, 33957083]; LRRC1 (IntAct/BioGRID) [PMID 28380382]; LRRC40 (IntAct/BioGRID) [PMID 28380382]; LRRC71 (IntAct/BioGRID) [PMID 28380382]; LYPLA1 (IntAct/BioGRID) [PMID 28380382].
HSCB interacts with LYRM4 (IntAct/BioGRID) [PMID 28380382, 33957083]; LYRM7 (IntAct/BioGRID) [PMID 24606901, 28380382]; MAGEB2 (IntAct/BioGRID) [PMID 28380382]; MAGED1 (IntAct/BioGRID) [PMID 28380382]; MAGT1 (IntAct/BioGRID) [PMID 28380382]; MAP2K1 (IntAct/BioGRID) [PMID 28380382]; MAP2K2 (IntAct/BioGRID) [PMID 28380382]; MAP2K3 (IntAct/BioGRID) [PMID 28380382]; MAP2K4 (IntAct/BioGRID) [PMID 28380382]; MAP2K7 (IntAct/BioGRID) [PMID 28380382]; MAPK1 (IntAct/BioGRID) [PMID 28380382]; MAPK3 (IntAct/BioGRID) [PMID 28380382]; MARS2 (IntAct/BioGRID) [PMID 28380382]; MAT2B (IntAct/BioGRID) [PMID 28380382]; MAVS (IntAct/BioGRID) [PMID 28380382]; MBNL1 (IntAct/BioGRID) [PMID 28380382]; MCTS1 (IntAct/BioGRID) [PMID 28380382]; MCU (IntAct/BioGRID) [PMID 28380382]; MDH2 (BioGRID) [PMID 33957083]; MDN1 (IntAct/BioGRID) [PMID 28380382]; ME2 (IntAct/BioGRID) [PMID 28380382, 33957083]; METTL17 (IntAct/BioGRID) [PMID 28380382]; MFN2 (IntAct/BioGRID) [PMID 28380382]; MGAT2 (IntAct/BioGRID) [PMID 28380382]; MIA2 (IntAct/BioGRID) [PMID 28380382].
HSCB interacts with MICAL3 (IntAct/BioGRID) [PMID 28380382]; MICOS13 (IntAct/BioGRID) [PMID 28380382]; MIGA1 (IntAct/BioGRID) [PMID 28380382]; MIPEP (IntAct/BioGRID) [PMID 28380382]; MKKS (BioGRID) [PMID 28380382]; MLEC (IntAct/BioGRID) [PMID 28380382]; MLYCD (IntAct/BioGRID) [PMID 28380382]; MMAB (IntAct/BioGRID) [PMID 28380382, 33957083]; MMUT (IntAct/BioGRID) [PMID 28380382]; MON2 (IntAct/BioGRID) [PMID 28380382]; MPC2 (IntAct/BioGRID) [PMID 28380382]; MPDU1 (IntAct/BioGRID) [PMID 28380382]; MPP1 (IntAct/BioGRID) [PMID 28380382]; MPP2 (IntAct/BioGRID) [PMID 28380382]; MPST (IntAct/BioGRID) [PMID 28380382]; MPV17 (IntAct/BioGRID) [PMID 28380382]; MRI1 (IntAct/BioGRID) [PMID 28380382]; MRPL1 (BioGRID) [PMID 33957083]; MRPL10 (BioGRID) [PMID 33957083]; MRPL12 (BioGRID) [PMID 33957083]; MRPL13 (BioGRID) [PMID 33957083]; MRPL15 (BioGRID) [PMID 33957083]; MRPL16 (IntAct/BioGRID) [PMID 28380382]; MRPL18 (IntAct/BioGRID) [PMID 28380382]; MRPL19 (BioGRID) [PMID 33957083].
HSCB interacts with MRPL2 (BioGRID) [PMID 33957083]; MRPL20 (BioGRID) [PMID 33957083]; MRPL21 (BioGRID) [PMID 33957083]; MRPL22 (BioGRID) [PMID 33957083]; MRPL23 (BioGRID) [PMID 33957083]; MRPL24 (BioGRID) [PMID 33957083]; MRPL27 (BioGRID) [PMID 33957083]; MRPL28 (IntAct/BioGRID) [PMID 28380382, 33957083]; MRPL3 (IntAct/BioGRID) [PMID 28380382, 33957083]; MRPL35 (IntAct/BioGRID) [PMID 28380382]; MRPL37 (BioGRID) [PMID 33957083]; MRPL38 (BioGRID) [PMID 33957083]; MRPL39 (BioGRID) [PMID 33957083]; MRPL4 (BioGRID) [PMID 33957083]; MRPL40 (BioGRID) [PMID 33957083]; MRPL41 (BioGRID) [PMID 33957083]; MRPL43 (BioGRID) [PMID 33957083]; MRPL44 (BioGRID) [PMID 33957083]; MRPL45 (BioGRID) [PMID 33957083]; MRPL46 (BioGRID) [PMID 33957083]; MRPL47 (BioGRID) [PMID 33957083]; MRPL48 (BioGRID) [PMID 33957083]; MRPL49 (BioGRID) [PMID 33957083]; MRPL50 (BioGRID) [PMID 33957083]; MRPL51 (IntAct/BioGRID) [PMID 28380382].